Organism: Homo sapiens
Source: miEAA, miRTarBase mature

microRNAs (39):
- hsa-let-7a-5p
- hsa-let-7b-5p
- hsa-let-7c-5p
- hsa-let-7d-5p
- hsa-let-7e-5p
- hsa-let-7f-5p
- hsa-let-7g-5p
- hsa-let-7i-5p
- hsa-miR-1251-3p
- hsa-miR-1277-5p
- hsa-miR-190a-3p
- hsa-miR-196a-5p
- hsa-miR-3129-3p
- hsa-miR-320a-3p
- hsa-miR-338-5p
- hsa-miR-3689d
- hsa-miR-3927-3p
- hsa-miR-4443
- hsa-miR-4458
- hsa-miR-4500
- hsa-miR-4650-3p
- hsa-miR-5002-5p
- hsa-miR-5011-5p
- hsa-miR-520d-5p
- hsa-miR-524-5p
- hsa-miR-548a-3p
- hsa-miR-548ar-3p
- hsa-miR-548av-3p
- hsa-miR-548az-3p
- hsa-miR-548e-3p
- hsa-miR-548f-3p
- hsa-miR-5583-5p
- hsa-miR-5680
- hsa-miR-5692a
- hsa-miR-6515-5p
- hsa-miR-6831-5p
- hsa-miR-6851-5p
- hsa-miR-892c-5p
- hsa-miR-98-5p

microRNA set: SMARCAD1
